Organism: Candidozyma auris
Source: Gene Ontology annotations
Aspect: biological process
Evidence codes: IEA electronic annotation

Genes annotated directly: acts upstream of or within, IEA (4):
CJI97_000834, CJI97_000827, B9J08_000816, CJI97_000818

GO term: GTP biosynthetic process
The chemical reactions and pathways resulting in the formation of GTP, guanosine triphosphate.
Identifier: GO:0006183
Synonyms: GTP anabolism; GTP biosynthesis; GTP formation; GTP synthesis
Parent terms: is a nucleoside triphosphate biosynthetic process; is a purine ribonucleotide biosynthetic process; is a purine ribonucleoside triphosphate biosynthetic process; is a GTP metabolic process
